Organism: Homo sapiens
Source: Enrichr library GTEx Tissues V8 2023
Set type: genes expressed above or below average in a tissue or tissue sample
Resource: https://gtexportal.org/home/

Up-regulated or higher (100):
- SPINK7 (serine peptidase inhibitor Kazal type 7)
- TACSTD2 (tumor associated calcium signal transducer 2)
- EDN3 (endothelin 3)
- HOXD10 (homeobox D10)
- MAST4 (microtubule associated serine/threonine kinase family member 4)
- PRDM1 (PR/SET domain 1)
- S100A8 (S100 calcium binding protein A8)
- SERPINB3 (serpin family B member 3)
- RNF223 (ring finger protein 223)
- DSG3 (desmoglein 3)
- CROT (carnitine O-octanoyltransferase)
- HOXD9 (homeobox D9)
- HOXD12 (homeobox D12)
- TP53I3 (tumor protein p53 inducible protein 3)
- SMAGP (small cell adhesion glycoprotein)
- TPRG1 (tumor protein p63 regulated 1)
- MALL (mal, T cell differentiation protein like)
- EVX1 (even-skipped homeobox 1)
- UPK1A (uroplakin 1A)
- PGLYRP3 (peptidoglycan recognition protein 3)
- TRIM16 (tripartite motif containing 16)
- IVL (involucrin)
- PRSS22 (serine protease 22)
- PPL (periplakin)
- HOXA13 (homeobox A13)
- RAET1E (retinoic acid early transcript 1E)
- HPGD (15-hydroxyprostaglandin dehydrogenase)
- CLCA2 (chloride channel accessory 2)
- ISL2 (ISL LIM homeobox 2)
- SACK1A (scaffolding CK1 anchoring protein A)
- KLK11 (kallikrein related peptidase 11)
- LCE3A (late cornified envelope 3A)
- ESR1 (estrogen receptor 1)
- EPHA1 (EPH receptor A1)
- ZNF185 (zinc finger protein 185 with LIM domain)
- GPR87 (G protein-coupled receptor 87)
- SALL3 (spalt like transcription factor 3)
- ISL1 (ISL LIM homeobox 1)
- SRD5A3 (steroid 5 alpha-reductase 3)
- MPZL2 (myelin protein zero like 2)
- CRCT1 (cysteine rich C-terminal 1)
- SERPINB13 (serpin family B member 13)
- TGFA (transforming growth factor alpha)
- TMPRSS11A (transmembrane serine protease 11A)
- SLC18A2 (solute carrier family 18 member A2)
- CNFN (cornifelin)
- PRRG4 (proline rich and Gla domain 4)
- GJB2 (gap junction protein beta 2)
- NUAK2 (NUAK family kinase 2)
- SPINK6 (serine peptidase inhibitor Kazal type 6)
- A2ML1 (alpha-2-macroglobulin like 1)
- ALOX12 (arachidonate 12-lipoxygenase, 12S type)
- HEPHL1 (hephaestin like 1)
- BDKRB2 (bradykinin receptor B2)
- SPINK5 (serine peptidase inhibitor Kazal type 5)
- ADGRF1 (adhesion G protein-coupled receptor F1)
- CLIC3 (CLIC family member 3)
- CRABP2 (cellular retinoic acid binding protein 2)
- PRSS12 (serine protease 12)
- HOXD11 (homeobox D11)
- TMPRSS11E (transmembrane serine protease 11E)
- PLA2G4D (phospholipase A2 group IVD)
- GJB6 (gap junction protein beta 6)
- TMPRSS11D (transmembrane serine protease 11D)
- DSC2 (desmocollin 2)
- TP53AIP1 (tumor protein p53 regulated apoptosis inducing protein 1)
- TTC22 (tetratricopeptide repeat domain 22)
- EDN2 (endothelin 2)
- FABP5 (fatty acid binding protein 5)
- KRT6A (keratin 6A)
- EMP1 (epithelial membrane protein 1)
- PRLHR (prolactin releasing hormone receptor)
- S100A7 (S100 calcium binding protein A7)
- FGFBP1 (fibroblast growth factor binding protein 1)
- EVPLL (envoplakin like)
- ANXA8 (annexin A8)
- S100A7A (S100 calcium binding protein A7A)
- THSD4 (thrombospondin type 1 domain containing 4)
- KLK10 (kallikrein related peptidase 10)
- EHF (ETS homologous factor)
- KRT13 (keratin 13)
- SERPINB4 (serpin family B member 4)
- LCE3D (late cornified envelope 3D)
- TMPRSS11F (transmembrane serine protease 11F)
- LPAR5 (lysophosphatidic acid receptor 5)
- SPRR1B (small proline rich protein 1B)
- PRSS27 (serine protease 27)
- CPA6 (carboxypeptidase A6)
- IL17A (interleukin 17A)
- CLMB (calcimembrin)
- ADAMTSL5 (ADAMTS like 5)
- RHCG (Rh family C glycoprotein)
- SOX7 (SRY-box transcription factor 7)
- GALNT5 (polypeptide N-acetylgalactosaminyltransferase 5)
- MUC22 (mucin 22)
- HOXD13 (homeobox D13)
- MASP1 (MBL associated serine protease 1)
- HCG22 (HLA complex group 22)
- HES2 (hes family bHLH transcription factor 2)
- SULT1E1 (sulfotransferase family 1E member 1)

Gene set: Vagina Female 20-29
